Organism: Homo sapiens
Source: Enrichr library Jensen TISSUES
Set type: genes or proteins expressed in a tissue or cell type
Resource: http://tissues.jensenlab.org/

Genes (151):
ACR, ACRV1, ACTR3, ACTRT3, ADAD1, AFDN, AKAP3, AKAP4, AQP7, AR, BRDT, CABS1, CCDC89, CCIN, CDH2, CDY1, CDY1B, CDY2A, CDY2B, CDYL, CIMAP1A, CLGN, CREM, CSTF2T, CTTN,
CYP19A1, DAZ1, DAZ4, DDX25, DDX4, DNAJB13, DNAJB6, DPY19L2, DPY19L3, DRC9, DSPP, EPS8, EQTN, ESPN, ESR2, FAM170B, FHIP2A, GAPDHS, GGNBP1, GOLGA1, GOPC, H1-0, H1-6, H1-7, H2AC18,
H2AC20, H2BC1, H2BC21, H4C1, H4C11, H4C12, H4C13, H4C14, H4C15, H4C16, H4C2, H4C3, H4C4, H4C5, H4C6, H4C8, H4C9, HASPIN, HSPA2, ICA1L, IQCF1, KATNAL1, KIFC1, KLC3, KLHL10,
LDHC, MAEL, MARCHF11, MEIG1, MICAL2, NECTIN1, NECTIN2, NECTIN3, NME8, NR6A1, NRDC, ODF1, ODF2, PABPC1, PABPC3, PAIP2, PAIP2B, PALLD, PAPOLB, PFN3, PFN4, PGK2, PIWIL1, PIWIL4, PLCZ1,
PPP1R42, PRM1, PRM2, PRM3, PRSS37, PRSS42P, PSMA8, RFX2, RSBN1, SHBG, SHKBP1, SMCP, SPACA7, SPAG16, SPAG4, SPAG9, SPANXA1, SPATA18, SPATA31A7, SPATA32, SPATC1, SPEF2, SPEM1, STK31, STRA8,
STRBP, SUN3, SUN5, SYCP1, SYCP3, TDRD1, TEKT4, TESK1, TEX101, TF, TNP1, TNP2, TRS-AGA3, TSKS, TSPY1, TSSK1B, TSSK2, TSSK6, TUBD1, TXNDC2, TXNDC8, UBE2B, WBP2NL, YBX2, ZMYND15,
ZPBP

Set: Spermatid
